Phenotype: resistance to chemicals: normal (vanadate(3-))
Species: Candida albicans SC5314
Database: Candida Genome Database phenotype annotations
Parent terms: is a resistance to chemicals: normal

Genes whose perturbation gives this phenotype (1):
- SEC20 (Sec20p): repressible, heterozygous diploid, classical genetics PMID:11114899
